vitamin transmembrane transporter activity
Danio rerio, Gene Ontology annotations

Enables the transfer of a vitamin from one side of a membrane to the other.

Identifier: GO:0090482
Parent terms: is a transmembrane transporter activity
Child terms with annotated genes: sodium-dependent multivitamin transmembrane transporter activity (1); L-ascorbic acid transmembrane transporter activity (2); thiamine transmembrane transporter activity (1); riboflavin transmembrane transporter activity (5); retinol transmembrane transporter activity (2)
Aspect: molecular function
Evidence codes: IEA electronic annotation

Genes annotated directly: enables, IEA (6):
- gc (GC vitamin D binding protein)
- slc19a1 (solute carrier family 19 member 1)
- slc19a2 (solute carrier family 19 member 2)
- slc19a3a (solute carrier family 19 member 3a)
- slc19a3b (solute carrier family 19 member 3b)
- slc5a6a (solute carrier family 5 member 6a)

Further genes annotated to more specific terms (10):
slc44a4, stra6, slc52a3-2b, rtbdn, abcg2d, slc23a1, slc52a3-2a, slc52a3-1, slc23a2, stra6l
